Organism: Drosophila melanogaster
Source: Gene Ontology annotations
Aspect: cellular component
Evidence codes: IDA direct assay; IEA electronic annotation; IPI physical interaction; NAS non-traceable author statement

Genes annotated directly (8):
- chif (chiffon): part of, IDA PMID:30559249; NAS PMID:30559249
- trx (trithorax): part of, IPI PMID:14979030
- Ada3 (transcriptional Adaptor 3): part of, IDA PMID:30559249; NAS PMID:30559249
- enok (enoki mushroom): part of, IEA
- Gcn5: part of, IDA PMID:30559249; NAS PMID:30559249
- Sgf29 (SAGA-associated factor 29kDa): part of, IDA PMID:30559249; NAS PMID:30559249
- nej (nejire): part of, IPI PMID:14979030
- Sbf (SET domain binding factor): part of, IPI PMID:14979030

Further genes annotated to more specific terms (4):
Br140, chm, Eaf6, Ing5

GO term: H3 histone acetyltransferase complex
A multisubunit complex that catalyzes the acetylation of histone H3.
Identifier: GO:0070775
Synonyms: H3 HAT complex
Parent terms: is a histone acetyltransferase complex
Child terms with annotated genes: histone H3-K14 acetyltransferase complex (1); MOZ/MORF histone acetyltransferase complex (4)
